Organism: Rattus norvegicus
Source: Gene Ontology annotations
Aspect: biological process
Evidence codes: ISO sequence orthology

Genes annotated directly (1):
- Ptpn22 (protein tyrosine phosphatase, non-receptor type 22): involved in, ISO

GO term: phosphoanandamide dephosphorylation
The process of removing one or more phosphate groups from a phosphorylated anandamide.
Identifier: GO:0035644
Parent terms: is a dephosphorylation
